acromegaly
Homo sapiens, Harmonizome dataset GeneRIF Biological Term Annotations

A disease of metabolism that has_material_basis_in excessive growth hormone production which results_in enlargement located_in limb. (Human Disease Ontology, DOID_2449)

Set type: biological term
Association: gene-biological term associations from literature-supported statements describing functions of genes
Measurement: association by literature curation

Genes (35):
- ADIPOQ (adiponectin, C1Q and collagen domain containing)
- AIP (AHR interacting HSP90 co-chaperone)
- APOE (apolipoprotein E)
- CP (ceruloplasmin)
- CRP (C-reactive protein)
- CTSB (cathepsin B)
- CXCL8 (C-X-C motif chemokine ligand 8)
- CYP11B2 (cytochrome P450 family 11 subfamily B member 2)
- ESRP1 (epithelial splicing regulatory protein 1)
- FABP3 (fatty acid binding protein 3)
- GH1 (growth hormone 1)
- GHR (growth hormone receptor)
- GHRH (growth hormone releasing hormone)
- GHRHR (growth hormone releasing hormone receptor)
- GHRL (ghrelin and obestatin prepropeptide)
- GNAS (GNAS complex locus)
- GPR101 (G protein-coupled receptor 101)
- IGF1 (insulin like growth factor 1)
- IGFALS (insulin like growth factor binding protein acid labile subunit)
- IGFBP3 (insulin like growth factor binding protein 3)
- INS (insulin)
- JAK2 (Janus kinase 2)
- KL (klotho)
- LEP (leptin)
- NAMPT (nicotinamide phosphoribosyltransferase)
- NPPB (natriuretic peptide B)
- OGG1 (8-oxoguanine DNA glycosylase)
- RAB18 (RAB18, member RAS oncogene family)
- RETN (resistin)
- SDHD (succinate dehydrogenase complex subunit D)
- SST (somatostatin)
- SSTR2 (somatostatin receptor 2)
- SSTR5 (somatostatin receptor 5)
- TNF (tumor necrosis factor)
- UGT1A1 (UDP glucuronosyltransferase family 1 member A1)
